Organism: Homo sapiens
Source: GTRD 20.06 (part 1 of 5)
Method: at least one ChIP-seq meta-cluster of the factor in the promoter, -1000 to +100 bp from the transcription start site

Bound genes (12590):
A1BG, A1BG-AS1, A1CF, A2M, A2ML1, A4GNT, AAAS, AADACP1, AAGAB, AAMDC, AAMP, AAR2, AARS1, AARS2, AASDH, AASDHPPT, ABCA10, ABCA11P, ABCA12, ABCA15P, ABCA17P, ABCA2, ABCA3, ABCA5, ABCA6,
ABCA7, ABCA8, ABCA9, ABCB10, ABCB4, ABCB6, ABCB9, ABCC1, ABCC12, ABCC13, ABCC2, ABCC3, ABCC4, ABCC5, ABCC5-AS1, ABCD2, ABCD3, ABCE1, ABCF1, ABCF2, ABCF3, ABHD11, ABHD12, ABHD13, ABHD14A,
ABHD14A-ACY1, ABHD14B, ABHD16A, ABHD17B, ABHD17C, ABHD18, ABHD2, ABHD4, ABHD5, ABHD8, ABITRAM, ABL1, ABL2, ABLIM2, ABR, ABRAXAS2, ABT1, ABTB1, ABTB2, AC000067.1, AC001226.1, AC002128.2, AC002310.2, AC002470.1, AC002511.1,
AC003070.1, AC003092.1, AC003102.1, AC003682.1, AC004233.1, AC004233.2, AC004241.4, AC004584.3, AC004691.1, AC004771.3, AC004771.4, AC004839.2, AC004854.2, AC004870.4, AC004895.1, AC004908.2, AC004917.1, AC005013.1, AC005224.1, AC005225.2, AC005256.1, AC005280.1, AC005288.1, AC005323.1, AC005330.1,
AC005332.4, AC005342.2, AC005523.1, AC005537.1, AC005540.1, AC005696.1, AC005736.2, AC005779.2, AC005828.3, AC005841.1, AC005901.1, AC005909.1, AC005920.1, AC005921.2, AC006111.1, AC006159.2, AC006449.1, AC006449.6, AC006460.1, AC006483.2, AC006581.1, AC007250.1, AC007272.1, AC007527.2, AC007663.3,
AC007686.3, AC007728.3, AC007731.3, AC007881.3, AC007923.4, AC007950.2, AC007952.4, AC007953.1, AC008063.2, AC008080.3, AC008083.3, AC008280.3, AC008406.3, AC008429.3, AC008440.3, AC008443.4, AC008507.2, AC008572.1, AC008592.2, AC008667.1, AC008676.1, AC008686.1, AC008734.2, AC008735.1, AC008735.2,
AC008738.1, AC008894.1, AC008897.2, AC008966.2, AC009065.5, AC009088.3, AC009093.4, AC009102.2, AC009120.5, AC009126.1, AC009127.1, AC009133.4, AC009154.2, AC009163.1, AC009163.6, AC009229.1, AC009269.5, AC009309.1, AC009403.2, AC009486.1, AC009495.3, AC009511.2, AC009522.1, AC009560.1, AC009720.1,
AC009754.1, AC009806.1, AC009812.1, AC009961.1, AC010163.1, AC010201.1, AC010205.1, AC010273.3, AC010319.3, AC010325.2, AC010327.5, AC010333.3, AC010485.1, AC010487.3, AC010504.1, AC010542.2, AC010654.1, AC010719.1, AC010761.2, AC010768.2, AC010976.1, AC010997.3, AC011257.1, AC011337.1, AC011445.2,
AC011450.1, AC011481.1, AC011498.1, AC011601.1, AC011815.1, AC011824.4, AC011891.2, AC012150.2, AC012213.4, AC012306.2, AC012307.1, AC012313.9, AC012409.1, AC012442.2, AC012485.1, AC012615.1, AC012645.4, AC013403.2, AC013451.2, AC013480.1, AC013509.1, AC013546.1, AC013565.3, AC013726.1, AC015795.1,
AC015802.5, AC015813.1, AC015813.4, AC015819.2, AC015845.2, AC015849.2, AC015912.3, AC015917.2, AC016257.1, AC016700.3, AC016738.1, AC016773.1, AC016831.1, AC016876.3, AC016907.2, AC017048.3, AC017076.1, AC017083.1, AC017104.3, AC018442.2, AC018511.2, AC018558.1, AC018761.2, AC019254.1, AC020661.2,
AC020663.3, AC020765.2, AC020905.1, AC020931.1, AC020978.5, AC021016.3, AC021713.1, AC021739.5, AC022098.4, AC022146.2, AC022150.1, AC022364.1, AC022367.1, AC022509.4, AC022511.1, AC022537.1, AC022613.2, AC022784.6, AC023137.1, AC023158.2, AC023302.1, AC023509.3, AC024267.3, AC024267.6, AC024575.1,
AC024651.2, AC025031.4, AC025262.1, AC025287.3, AC025370.1, AC025437.4, AC026191.1, AC026202.2, AC026401.1, AC026620.1, AC026785.3, AC026803.2, AC026954.3, AC027277.2, AC027279.2, AC027307.1, AC027702.1, AC027801.1, AC034102.3, AC034223.1, AC036214.2, AC048341.2, AC048344.4, AC048383.1, AC051619.4,
AC051619.8, AC051649.1, AC055811.1, AC061975.4, AC062015.1, AC063962.1, AC063976.1, AC064801.1, AC064805.1, AC064836.3, AC067750.1, AC067817.1, AC067930.1, AC068205.2, AC068234.3, AC068385.1, AC068473.5, AC068580.1, AC068675.1, AC068831.6, AC068898.1, AC069120.1, AC069209.1, AC069213.1, AC069287.3,
AC072062.1, AC073263.1, AC073263.2, AC073283.2, AC073333.1, AC073508.3, AC073641.1, AC073842.2, AC073896.4, AC074011.1, AC074029.3, AC074031.1, AC074032.1, AC074050.2, AC074327.1, AC076968.1, AC078802.1, AC078842.1, AC078850.2, AC078880.4, AC079171.1, AC079305.1, AC079305.3, AC079310.1, AC079313.2,
AC079352.1, AC079598.1, AC079684.1, AC079760.1, AC079834.2, AC079915.1, AC080013.5, AC083880.1, AC084018.1, AC084018.2, AC084024.3, AC084082.1, AC084125.1, AC084211.1, AC084346.1, AC084781.2, AC084809.1, AC084864.1, AC087190.2, AC087239.1, AC087289.2, AC087289.5, AC087362.1, AC087392.5, AC087518.1,
AC087521.3, AC087623.1, AC087752.3, AC090109.1, AC090115.1, AC090193.1, AC090229.1, AC090340.1, AC090409.1, AC090506.1, AC090510.2, AC090527.3, AC090559.2, AC090589.2, AC090607.5, AC090630.1, AC090679.2, AC090692.1, AC090753.1, AC090844.2, AC090912.3, AC091096.1, AC091133.3, AC091212.1, AC091271.1,
AC091564.6, AC091588.2, AC091820.2, AC091962.1, AC091965.4, AC091979.2, AC092067.1, AC092068.1, AC092119.2, AC092120.1, AC092140.1, AC092143.2, AC092155.1, AC092159.3, AC092265.1, AC092336.1, AC092354.1, AC092431.1, AC092675.1, AC092687.2, AC092720.1, AC092807.2, AC092807.3, AC092839.2, AC092944.1,
AC092958.2, AC093010.2, AC093152.1, AC093249.2, AC093278.2, AC093281.2, AC093334.1, AC093503.1, AC093512.1, AC093865.1, AC095057.2, AC096677.2, AC096736.2, AC096745.2, AC096920.1, AC096992.2, AC097372.1, AC097461.1, AC097641.2, AC098850.2, AC098934.4, AC099063.1, AC099066.1, AC099314.1, AC099343.2,
AC099508.1, AC099508.2, AC099524.1, AC099541.1, AC099681.3, AC099788.1, AC100778.3, AC100793.2, AC100830.2, AC100835.1, AC103591.3, AC103703.1, AC103724.3, AC103740.2, AC103925.1, AC104123.1, AC104187.1, AC104393.1, AC104411.1, AC104457.2, AC104532.2, AC104534.1, AC104564.4, AC104662.2, AC104695.4,
AC104777.1, AC104791.1, AC104794.2, AC104961.1, AC104985.1, AC106028.2, AC106037.3, AC106874.1, AC107294.1, AC107884.2, AC107993.1, AC108058.1, AC108136.1, AC108693.2, AC108751.4, AC109347.2, AC109597.2, AC110285.6, AC110769.2, AC110792.3, AC111149.2, AC111182.1, AC112219.2, AC112220.2, AC112484.1,
AC112721.2, AC112907.1, AC112907.3, AC113608.2, AC114271.1, AC114401.1, AC114803.1, AC114956.1, AC116025.2, AC116036.2, AC116312.1, AC117383.1, AC117386.2, AC117500.3, AC118553.1, AC119396.1, AC123595.1, AC123595.2, AC123912.2, AC124067.1, AC124067.2, AC124067.4, AC124276.1, AC124861.1, AC125494.1,
AC126175.2, AC126696.1, AC126763.1, AC127002.2, AC127496.3, AC127521.1, AC127522.1, AC128687.2, AC129492.2, AC130371.1, AC131254.2, AC132872.1, AC133550.3, AC133552.5, AC133919.2, AC134043.2, AC134349.1, AC134682.1, AC135048.3, AC135050.5, AC135178.4, AC135371.1, AC135782.3, AC136475.5, AC136475.7,
AC136628.1, AC137579.1, AC137630.3, AC138123.1, AC139493.2, AC140725.1, AC142472.1, AC144450.1, AC144836.1, AC145124.1, AC145207.2, AC145285.3, AC145423.3, AC147651.3, AC211476.2, AC231533.1, AC233992.1, AC233992.3, AC239799.1, AC242426.2, AC242426.3, AC243585.2, AC244453.2, AC245014.3, AC245052.1,
AC254629.1, AC254633.1, ACAA1, ACAA2, ACACA, ACACB, ACAD10, ACAD9, ACADM, ACADSB, ACAP3, ACAT1, ACAT2, ACBD3, ACBD4, ACBD5, ACBD7, ACCS, ACE2, ACE2-DT, ACHE, ACIN1, ACKR2, ACLY, ACO2,
ACOT11, ACOT13, ACOT2, ACOT6, ACOT9, ACOX1, ACOX2, ACOX3, ACOXL-AS1, ACP1, ACP2, ACP3, ACP5, ACP6, ACRBP, ACSF2, ACSF3, ACSL1, ACSL3, ACSL5, ACSL6, ACSM1, ACSM3, ACSM4, ACSM5,
ACSS1, ACSS2, ACTA2, ACTB, ACTBL2, ACTG1, ACTL6B, ACTMAP, ACTN1, ACTN3, ACTN4, ACTR1B, ACTR2, ACTR3, ACTR3C, ACTR5, ACTR6, ACTR8, ACVR1, ACVR1C, ACVR2B, AD000671.3, ADA2, ADAM15, ADAM17,
ADAM18, ADAM22, ADAM33, ADAMDEC1, ADAMTS1, ADAMTS10, ADAMTS12, ADAMTS14, ADAMTS3, ADAMTS6, ADAMTS7P4, ADAMTSL1, ADAMTSL2, ADAMTSL3, ADAMTSL5, ADAP1, ADAP2, ADAR, ADARB1, ADARB2, ADAT1, ADAT2, ADAT3, ADCK1, ADCK2,
ADCY10, ADCY3, ADCY7, ADCYAP1, ADD1, ADD2, ADD3, ADD3-AS1, ADGRA3, ADGRB2, ADGRB3, ADGRD1, ADGRE5, ADGRF1, ADGRF3, ADGRG1, ADGRG3, ADGRG6, ADGRL1, ADGRL2, ADGRV1, ADH4, ADH5, ADHFE1, ADI1,
ADIPOR2, ADK, ADNP, ADO, ADORA1, ADORA2A, ADORA3, ADPGK, ADPRHL1, ADPRS, ADRA1A, ADRA1D, ADRM1, ADSL, ADSS1, ADTRP, AEBP2, AF064860.1, AF106564.1, AF111167.1, AF124730.1, AF127936.1, AF129075.2, AF213884.3, AF230666.1,
AF241728.1, AFAP1, AFF1, AFF3, AFF4, AFF4-DT, AFG1L, AFG2B, AFG3L2, AFM, AFMID, AFP, AFTPH, AGA, AGAP1-IT1, AGAP3, AGBL5, AGBL5-AS1, AGFG1, AGFG2, AGK, AGK-DT, AGL, AGMAT, AGMO,
AGO2, AGPAT1, AGPAT2, AGPAT3, AGPAT4, AGPAT4-IT1, AGPAT5, AGPS, AGR2, AGT, AGXT, AHCTF1, AHCY, AHCYL2, AHI1, AHNAK, AHNAK2, AHSA2P, AIDA, AIFM2, AIG1, AIM2, AIMP1, AIMP2, AJ003147.1,
AJ003147.2, AJ009632.2, AJAP1, AJUBA, AK1, AK2, AK3, AK4, AK5, AK6, AK9, AKAP1, AKAP1-DT, AKAP10, AKAP11, AKAP13, AKAP14, AKAP17A, AKAP2, AKAP3, AKAP6, AKAP7, AKAP8L, AKAP9, AKIRIN1,
AKIRIN2, AKNA, AKNAD1, AKR1B1, AKR1B10, AKR1B10P2, AKR1B15, AKR1C1, AKR1C4, AKR1D1, AKT1, AKT1S1, AKT2, AKTIP, AL008635.1, AL008721.2, AL021408.1, AL021578.1, AL021878.2, AL022157.1, AL022313.2, AL022315.1, AL022318.1, AL022323.2, AL022724.2,
AL023803.3, AL023806.1, AL023881.1, AL031118.1, AL031123.2, AL031274.1, AL031432.3, AL031665.2, AL031666.3, AL031668.1, AL031848.1, AL033384.1, AL033528.2, AL034428.1, AL034548.1, AL035427.1, AL049536.1, AL049569.1, AL049775.2, AL049780.2, AL050320.1, AL050402.1, AL050403.2, AL078590.1, AL078612.1,
AL080276.2, AL096828.3, AL096869.3, AL109614.1, AL109811.4, AL109933.1, AL117332.1, AL117335.1, AL117336.1, AL117378.2, AL118558.3, AL121829.2, AL121845.4, AL122035.2, AL132655.3, AL132711.1, AL132712.1, AL132857.1, AL133346.1, AL133410.1, AL133481.1, AL133551.1, AL135786.2, AL135787.1, AL135818.1,
AL135905.1, AL135924.2, AL136141.1, AL136172.1, AL136298.1, AL136360.2, AL136368.1, AL136376.1, AL137060.3, AL137071.1, AL137779.1, AL137802.2, AL137856.1, AL138760.1, AL138767.2, AL138831.2, AL138899.1, AL139120.1, AL139230.1, AL139383.1, AL139412.1, AL157392.3, AL157400.3, AL157400.5, AL157786.1,
AL157813.1, AL157904.1, AL158151.3, AL158152.2, AL158211.2, AL158801.3, AL158817.1, AL158832.1, AL158835.2, AL158847.1, AL159972.1, AL160004.1, AL160006.1, AL160291.1, AL160313.1, AL160408.3, AL160408.4, AL160411.1, AL161640.1, AL161668.1, AL161729.1, AL161729.2, AL161772.1, AL161937.1, AL162171.1,
AL162311.3, AL162386.2, AL162726.1, AL353708.1, AL353708.3, AL353740.1, AL353747.2, AL353803.4, AL354707.1, AL354861.3, AL355075.3, AL355076.2, AL355297.3, AL355303.1, AL355472.2, AL355472.3, AL355483.1, AL355802.3, AL355803.1, AL356017.1, AL356289.1, AL356310.1, AL356488.2, AL356753.1, AL357033.3,
AL357314.1, AL357500.1, AL357673.2, AL358472.4, AL358473.1, AL358933.1, AL359551.1, AL359636.1, AL359706.1, AL359710.1, AL359711.2, AL359878.1, AL360012.1, AL365273.1, AL365295.1, AL365356.4, AL365436.2, AL390294.1, AL390816.1, AL391863.2, AL392046.1, AL392086.1, AL392172.1, AL442128.2, AL442638.1,
AL445307.1, AL445309.1, AL445531.1, AL449266.1, AL450468.2, AL450992.1, AL451137.2, AL512380.2, AL513165.1, AL583803.1, AL589990.1, AL592146.1, AL592164.1, AL592402.1, AL596094.1, AL596188.1, AL606970.1, AL627171.1, AL627309.3, AL645608.1, AL645939.4, AL645941.1, AL662844.4, AL663074.1, AL669970.2,
AL691482.3, AL731577.1, AL731577.2, AL732314.6, AL772155.1, AL807757.2, AL928654.2, ALAS1, ALCAM, ALDH16A1, ALDH1A2, ALDH1L1-AS2, ALDH3A1, ALDH3A2, ALDH3B1, ALDH3B2, ALDH4A1, ALDH5A1, ALDH7A1, ALDOA, ALDOC, ALG1, ALG10, ALG10B, ALG14,
ALG1L10P, ALG1L1P, ALG1L2, ALG3, ALG5, ALG6, ALG8, ALG9, ALK, ALKBH1, ALKBH2, ALKBH3, ALKBH3-AS1, ALKBH5, ALKBH7, ALLC, ALOX12P2, ALOX5AP, ALOXE3, ALPK1, ALPK2, ALPL, ALS2, ALYREF, AMACR,
AMBP, AMBRA1, AMD1, AMDHD1, AMDHD2, AMMECR1L, AMN1, AMOTL1, AMOTL2, AMPD3, AMPH, AMZ1, AMZ2, AMZ2P1, ANAPC1, ANAPC10, ANAPC11, ANAPC13, ANAPC15, ANAPC16, ANAPC2, ANAPC5, ANAPC7, ANG, ANGEL1,
ANGPT1, ANGPTL1, ANGPTL2, ANGPTL6, ANGPTL8, ANK1, ANK2, ANK3, ANKFY1, ANKHD1, ANKHD1-DT, ANKHD1-EIF4EBP3, ANKLE2, ANKMY1, ANKRD1, ANKRD10, ANKRD11, ANKRD11-AS2, ANKRD12, ANKRD13A, ANKRD13B, ANKRD13C, ANKRD13C-DT, ANKRD17, ANKRD17-DT,
ANKRD19P, ANKRD2, ANKRD20A11P, ANKRD22, ANKRD23, ANKRD24, ANKRD26, ANKRD26P4, ANKRD28, ANKRD31, ANKRD33B, ANKRD36, ANKRD36B, ANKRD37, ANKRD39, ANKRD40, ANKRD46, ANKRD54, ANKRD6, ANKS6, ANKZF1, ANLN, ANO10, ANO4, ANO6,
ANO8, ANP32AP1, ANP32B, ANP32E, ANPEP, ANTKMT, ANTXR2, ANTXRL, ANXA10, ANXA11, ANXA2, ANXA2R, ANXA4, ANXA6, ANXA9, AOC2, AOC3, AOC4P, AOPEP, AOX1, AP000255.1, AP000347.2, AP000355.1, AP000547.3, AP000769.2,
AP000786.1, AP000821.1, AP000864.1, AP000879.2, AP000944.1, AP000997.3, AP001062.2, AP001107.3, AP001160.3, AP001172.1, AP001172.2, AP001178.1, AP001178.3, AP001180.2, AP001189.4, AP001189.5, AP001198.2, AP001267.1, AP001267.2, AP001267.4, AP001269.4, AP001363.2, AP001412.1, AP001432.1, AP001437.1,
AP001880.2, AP001893.3, AP001970.1, AP002433.1, AP002478.2, AP002761.2, AP002770.1, AP002807.1, AP002856.3, AP003059.2, AP003064.2, AP003068.1, AP003068.3, AP003119.3, AP003123.1, AP003128.1, AP003174.1, AP003306.1, AP003419.3, AP003469.3, AP003498.1, AP003774.1, AP004609.1, AP005131.2, AP005131.4,
AP005137.2, AP005264.4, AP005329.3, AP005432.1, AP006333.2, AP006621.1, AP006621.4, AP006623.1, AP007216.1, AP1AR, AP1G1, AP1G2, AP1M1, AP1S1, AP2A1, AP2A2, AP2B1, AP2S1, AP3B1, AP3B2, AP3D1, AP3M2, AP3S1, AP3S2, AP4E1,
AP4M1, AP5Z1, APAF1, APBA1, APBB1, APBB1IP, APBB2, APC, APCDD1L, APEH, APELA, APEX1, APH1A, API5, APIP, APLF, APLN, APLP2, APMAP, APOA2, APOB, APOBEC3B, APOBEC3H, APOC2, APOC3,
APOF, APOH, APOL1, APOL4, APOLD1, APOLTP, APOO, APOOL, APP, APP-DT, APPL2, APRT, APTX, AQP1, AQP11, AQP3, AQP5, AQP5-AS1, AQP6, AQP7, AQP8, AQR, ARAP2, ARAP2-AS1, ARAP3,
ARB2A, AREL1, ARF3, ARF6, ARFGEF1, ARFGEF1-DT, ARFGEF2, ARFIP1, ARFIP2, ARFRP1, ARG2, ARHGAP1, ARHGAP11B-DT, ARHGAP12, ARHGAP15, ARHGAP17, ARHGAP18, ARHGAP19, ARHGAP19-SLIT1, ARHGAP21, ARHGAP22, ARHGAP23, ARHGAP24, ARHGAP25, ARHGAP26,
ARHGAP27, ARHGAP29-AS1, ARHGAP31, ARHGAP31-AS1, ARHGAP32, ARHGAP35, ARHGAP4, ARHGAP40, ARHGAP45, ARHGAP5, ARHGAP6, ARHGAP9, ARHGDIA, ARHGDIB, ARHGEF1, ARHGEF10L, ARHGEF11, ARHGEF12, ARHGEF16, ARHGEF17, ARHGEF17-AS1, ARHGEF19, ARHGEF2, ARHGEF2-AS1, ARHGEF28,
ARHGEF3, ARHGEF37, ARHGEF38-IT1, ARHGEF39, ARHGEF6, ARHGEF7, ARHGEF9, ARID1A, ARID1B, ARID2, ARID3B, ARID4A, ARID5A, ARID5B, ARK2N, ARL1, ARL11, ARL15, ARL2, ARL2-SNX15, ARL2BP, ARL4A, ARL4D, ARL5B, ARL6IP1,
ARL6IP5, ARL8B, ARLNC1, ARMC1, ARMC5, ARMC7, ARMC8, ARMC9, ARMCX4, ARMH2, ARMH3, ARNT2, ARPC1A, ARPC2, ARPC3, ARPC4, ARPC4-TTLL3, ARPC5L, ARRDC1, ARRDC2, ARRDC3, ARSB, ARSD, ARSF, ARSG,
ARSJ, ARSK, ART3, ART4, ARV1, ARVCF, ASAH1, ASAH2B, ASAP1, ASAP2, ASB1, ASB12, ASB13, ASB16-AS1, ASB2, ASB5, ASB6, ASB7, ASB8, ASB9, ASCC1, ASCC2, ASF1A, ASGR1, ASGR2,
ASH1L, ASIC1, ASIC3, ASIC4, ASNS, ASNSD1, ASPG, ASPH, ASPHD2, ASPM, ASPN, ASPSCR1, ASS1, ASXL1, ASXL2, ATAD1, ATAD2, ATAD3A, ATAD5, ATAT1, ATF1, ATF3, ATF4, ATF5, ATF6,
ATF6-DT, ATF7, ATF7-NPFF, ATF7IP, ATF7IP2, ATG10, ATG101, ATG12, ATG14, ATG16L1, ATG16L2, ATG2A, ATG3, ATG4B, ATG4D, ATG5, ATG9A, ATG9B, ATIC, ATL1, ATL2, ATL3, ATM, ATMIN, ATN1,
ATOH8, ATOSA, ATP11A, ATP11C, ATP13A3, ATP13A4, ATP13A5, ATP1A1, ATP1A3, ATP1A4, ATP1B1, ATP1B3, ATP2A2, ATP2B1, ATP2B4, ATP2C1, ATP5F1A, ATP5F1E, ATP5MC1, ATP5MC2, ATP5MC3, ATP5MF, ATP5MF-PTCD1, ATP5MG, ATP5MGP7,
ATP5MK, ATP5PB, ATP5PF, ATP6V0A1, ATP6V0A2, ATP6V0B, ATP6V0C, ATP6V0D1, ATP6V0D1-DT, ATP6V0E1, ATP6V1A, ATP6V1C1, ATP6V1E1, ATP6V1FP1, ATP6V1G1, ATP6V1G2, ATP6V1G2-DDX39B, ATP6V1H, ATP7A, ATP7B, ATP8A1, ATP8A2, ATP8B1, ATP8B1-AS1, ATP8B3,
ATPAF2, ATPSCKMT, ATR, ATRAID, ATXN1, ATXN10, ATXN1L, ATXN2, ATXN2L, ATXN3, ATXN7, ATXN7L1, ATXN7L2, ATXN7L3, ATXN7L3B, AUNIP, AUP1, AURKA, AURKAIP1, AUTS2, AVPI1, AXIN2, AXL, AZGP1, AZI2,
AZIN1, B2M, B3GALT1-AS1, B3GALT6, B3GALT9, B3GAT3, B3GLCT, B3GNT3, B3GNT5, B3GNT8, B4GALT2, B4GALT3, B4GALT6, B4GALT7, B4GAT1, B4GAT1-DT, B9D1, BAALC, BABAM2, BACC1, BACE1, BACH2, BAD, BAG3, BAG4,
BAG5, BAG6, BAHCC1, BAIAP2, BAIAP2-DT, BANCR, BANF1, BANK1, BANP, BAP1, BARD1, BARHL1, BASP1, BATF2, BAX, BAZ1B, BAZ2A, BAZ2B, BBC3, BBLN, BBOX1, BBOX1-AS1, BBS1, BBS10, BBS2,
BBS7, BBS7-DT, BBX, BCAM, BCAN-AS2, BCAP29, BCAR1, BCAR3, BCAS3, BCAT1, BCCIP, BCDIN3D-AS1, BCKDHA, BCKDK, BCL10, BCL2, BCL2A1, BCL2L1, BCL2L1-AS1, BCL2L11, BCL2L12, BCL2L13, BCL2L15, BCL2L2, BCL2L2-PABPN1,
BCL3, BCL6, BCL7A, BCL7C, BCL9, BCL9L, BCLAF1, BCO2, BCOR, BCR, BCRP3, BCS1L, BDH1, BDH2, BDKRB1, BDKRB2, BDNF-AS, BDP1, BECN1, BEND3, BEND6, BEST1, BEST3, BEX1, BEX3,
BEX4, BFAR, BFSP1, BFSP2, BHLHA15, BHLHE40, BHLHE40-AS1, BICD1-AS1, BICD2, BICRAL, BIN1, BIN2, BIRC2, BIRC3, BIRC5, BISPR, BIVM, BKGD, BLACAT1, BLCAP, BLM, BLNK, BLOC1S1, BLOC1S2, BLOC1S3,
BLOC1S5, BLOC1S5-TXNDC5, BLOC1S6, BLTP3A, BMERB1, BMF, BMI1, BMP1, BMP4, BMP8A, BMP8B, BMPER, BMPR1A, BMPR1B, BMS1, BMS1P1, BMS1P4, BMS1P4-AGAP5, BMX, BNC2, BNIP3, BOC, BOD1, BOD1L1, BOLA1,
BOLA3, BOLA3-DT, BOP1, BORCS5, BORCS7, BORCS8, BPGM, BPHL, BPIFB2, BPNT1, BPTF, BRAF, BRAP, BRAT1, BRCA2, BRD10, BRD2, BRD4, BRD7, BRD9, BRF2, BRI3, BRI3BP, BRIP1, BRK1,
BRME1, BRMS1, BRMS1L, BROX, BRPF1, BRWD1, BRWD3, BSCL2, BSDC1, BSG, BSND, BST2, BTAF1, BTBD1, BTBD10, BTBD16, BTBD18, BTBD19, BTBD3, BTF3L4, BTG1, BTG2, BTG2-DT, BTG3, BTK,
BTN3A2, BTN3A3, BTNL12P, BTNL8, BTRC, BUB1, BUB1B, BUB3, BUD13, BUD13-DT, BUD23, BUD31, BX284668.6, BX323046.1, BYSL, C10orf88, C10orf95-AS1, C11orf21, C11orf40, C11orf52, C11orf68, C11orf71, C11orf96, C11orf98, C12orf56,
C12orf57, C12orf60, C12orf75, C12orf75-AS1, C12orf76, C13orf46, C14orf119, C14orf180, C14orf93, C15orf40, C15orf61, C15orf62, C16orf86, C16orf96, C17orf58, C17orf67, C17orf75, C18orf32, C19orf12, C19orf25, C19orf38, C19orf44, C19orf47, C19orf53, C1D,
C1GALT1, C1GALT1C1L, C1orf105, C1orf122, C1orf174, C1orf185, C1orf210, C1orf216, C1orf232, C1orf53, C1orf56, C1QBP, C1QTNF1-AS1, C1QTNF6, C1QTNF9B, C1RL, C1RL-AS1, C20orf141, C20orf204, C21orf58, C21orf91, C22orf39, C2CD2L, C2CD3, C2CD4A,
C2CD5, C2orf15, C2orf42, C2orf68, C2orf76, C2orf92, C3, C3AR1, C3orf38, C3orf49, C3orf86P, C4BPB, C4orf36, C4orf51, C4orf54, C5AR1, C5orf15, C5orf22, C5orf24, C5orf34, C5orf63, C6orf132, C6orf47, C6orf52, C6orf89,
C7orf25, C8B, C8G, C8orf33, C8orf34-AS1, C8orf44, C8orf76, C8orf88, C9, C9orf152, C9orf43, C9orf85, CA1, CA13, CA14, CA5BP1, CA8, CA9, CAAP1, CAB39, CABIN1, CABLES1, CABP4, CACFD1, CACNA1A,
CACNA1D, CACNA2D1, CACNA2D2, CACNB1, CACNB4, CACNG2, CACTIN-AS1, CACUL1, CACYBP, CADM4, CAGE1, CALCB, CALCOCO1, CALCOCO2, CALCP, CALD1, CALM1, CALM2, CALM3, CALML4, CALML6, CALR3, CALY, CAMK1, CAMK2D,
CAMK2G, CAMKK1, CAMKMT, CAMLG, CAMP, CAMSAP2, CAMTA1, CAMTA2, CAND1, CANT1, CANX, CAP1P2, CAPG, CAPN1, CAPN1-AS1, CAPN10, CAPN10-DT, CAPN12, CAPN15, CAPN2, CAPRIN1, CAPS, CAPS2, CAPZA1, CAPZA2,
CAPZB, CARD10, CARD19, CARD8, CARF, CARHSP1, CARHSP1-DT, CARNMT1, CARS2, CASC11, CASC3, CASKIN2, CASP10, CASP2, CASP3, CASP4, CASP6, CASP7, CASP8, CASP9, CASQ1, CASS4, CAST, CASTOR3P, CASZ1,
CAT, CATSPER2P1, CATSPERB, CATSPERD, CATSPERG, CATSPERZ, CAV1, CAV2, CAV2-DT, CAVIN2, CAVIN3, CBARP, CBFA2T2, CBFA2T3, CBFB, CBL, CBLL1, CBLN3, CBR1, CBR4, CBX1, CBX2, CBX3, CBX4, CBX5,
CBX7, CBY1, CC2D1A, CC2D1B, CCAR1, CCAR2, CCBE1, CCDC102A, CCDC102B, CCDC106, CCDC107, CCDC117, CCDC12, CCDC121, CCDC124, CCDC125, CCDC13, CCDC134, CCDC136, CCDC137, CCDC137P1, CCDC138, CCDC141, CCDC142, CCDC146,
CCDC15, CCDC150, CCDC154, CCDC159, CCDC160, CCDC162P, CCDC17, CCDC180, CCDC183, CCDC190, CCDC192, CCDC25, CCDC28B, CCDC33, CCDC43, CCDC47, CCDC50, CCDC57, CCDC59, CCDC6, CCDC62, CCDC63, CCDC69, CCDC71L, CCDC74BP1,
CCDC77, CCDC82, CCDC86, CCDC88A, CCDC88B, CCDC88C, CCDC89, CCDC9, CCDC90B, CCDC91, CCDC93, CCDC97, CCDC9B, CCL15, CCL16, CCL17, CCL2, CCL20, CCL22, CCL25, CCL3, CCL3-AS1, CCL3L3, CCL5, CCM2,
CCN1, CCN2, CCN3, CCN5, CCNA2, CCNB1IP1, CCNC, CCND1, CCND3, CCNE1, CCNG1, CCNG2, CCNI, CCNJL, CCNK, CCNL1, CCNO, CCNT2, CCNY, CCNYL1, CCNYL2, CCR1, CCR4, CCR5, CCR7,
CCS, CCSER2, CCT2, CCT3, CCT4, CCT5, CCT6A, CCT6B, CCT6P3, CCT8, CCT8L1P, CCZ1, CCZ1B, CCZ1P1, CD109, CD151, CD163, CD163L1, CD164, CD1D, CD226, CD244, CD27-AS1, CD274, CD28,
CD2BP2, CD320, CD33, CD34, CD36, CD37, CD40, CD44, CD46, CD55, CD58, CD59, CD63, CD63-AS1, CD68, CD69, CD70, CD72, CD74, CD79A, CD82, CD83, CD86, CD9, CD99,
CDAN1, CDC123, CDC14A, CDC14B, CDC16, CDC23, CDC25B, CDC25C, CDC26, CDC34, CDC37, CDC37L1, CDC37L1-DT, CDC40, CDC42, CDC42BPB, CDC42EP1, CDC42EP2, CDC42EP3, CDC42EP4, CDC42SE1, CDC42SE2, CDC45, CDC5L, CDC73,
CDCA2, CDCA3, CDCA5, CDCA7, CDCA7L, CDCA8, CDH13-AS2, CDH18, CDH2, CDH22, CDH23, CDH23-AS1, CDH24, CDH26, CDHR2, CDHR4, CDIN1, CDIP1, CDIPT, CDIPTOSP, CDK1, CDK10, CDK11A, CDK11B, CDK12,
CDK13, CDK14, CDK15, CDK16, CDK17, CDK18, CDK19, CDK4, CDK5R1, CDK5RAP1, CDK5RAP2, CDK6, CDK7, CDK8, CDKAL1, CDKL1, CDKL2, CDKL3, CDKL4, CDKN1A, CDKN1B, CDKN2AIP, CDKN2C, CDKN2D, CDKN3,
CDON, CDS1, CDT1, CDYL, CEACAM1, CEACAM16-AS1, CEACAM19, CEBPA, CEBPA-DT, CEBPB-AS1, CEBPG, CEBPZ, CELA3A, CELA3B, CELF1, CELF3, CELSR1, CENPA, CENPB, CENPC, CENPE, CENPF, CENPH, CENPI, CENPK,
CENPL, CENPM, CENPP, CENPQ, CENPS, CENPS-CORT, CENPT, CENPU, CENPW, CENPX, CEP104, CEP112, CEP120, CEP128, CEP131, CEP135, CEP152, CEP162, CEP170, CEP170B, CEP192P1, CEP250, CEP290, CEP350, CEP44,
CEP55, CEP57, CEP57L1, CEP63, CEP76, CEP78, CEP85, CEP89, CEP95, CEPT1, CERCAM, CERS4, CERS6, CES2, CETN3, CETN3-AS1, CFAP119, CFAP144, CFAP20, CFAP206, CFAP20DC-AS1, CFAP410, CFAP418, CFAP418-AS1, CFAP45,
CFAP46, CFAP52, CFAP53, CFAP61, CFAP65-AS1, CFAP68, CFAP69, CFAP69P1, CFAP74, CFAP96, CFAP97, CFB, CFDP1, CFHR4, CFI, CFL1, CFL1P1, CFL1P8, CFL2, CFLAR, CFLAR-AS1, CFP, CGGBP1, CHAC1, CHAC2,
CHAMP1, CHCHD1, CHCHD2, CHCHD2P1, CHCHD6, CHCHD7, CHCT1, CHD1, CHD2, CHD3, CHD5, CHD6, CHD7, CHD8, CHD9, CHDH, CHEK2, CHERP, CHFR, CHI3L2, CHIC2, CHILL1, CHKA, CHM, CHMP1B,
CHMP2A, CHMP2B, CHMP4B, CHMP7, CHN1, CHN2, CHODL, CHORDC1, CHP1, CHPT1, CHRAC1, CHRM1, CHRM1-AS1, CHRNA9, CHST11, CHST12, CHST15, CHST3, CHST4, CHST6, CHSY1, CHTF18, CHTOP, CHUK, CIAO2A,
CIAO2B, CIAO3, CIAPIN1, CIB1, CIB2, CIB4, CIC, CIDEB, CIDEC, CIDECP1, CIITA, CILP, CIMAP1B, CIMIP2C, CINP, CIPC, CIRBP, CIRBP-AS1, CIROZ, CIRSR, CISD1, CISD3, CISH, CIT, CITED2,
CKAP2L, CKAP5, CKB, CKLF, CKLF-CMTM1, CKMT2, CKMT2-AS1, CKS1B, CKS2, CLASP1, CLASP2, CLASRP, CLCC1, CLCF1, CLCN3, CLCN6, CLCN7, CLDN1, CLDN12, CLDN14, CLDN14-AS1, CLDN16, CLDN2, CLDN34, CLDN4,
CLDN6, CLDND1, CLDND1-AS1, CLEC11A, CLEC16A, CLEC17A, CLEC2D, CLEC7A, CLIC1, CLIC2, CLIC3, CLIC4, CLIC5, CLINT1, CLIP1, CLIP4, CLK1, CLK2, CLK3, CLK4, CLMB, CLMN, CLMP, CLN3, CLN6,
CLN8, CLN8-AS1, CLNS1A, CLP1, CLPB, CLPTM1, CLPTM1L, CLPX, CLSPN, CLSTN1, CLSTN3, CLTC, CLTCL1, CLU, CLUH, CLUL1, CLVS1, CMAHP, CMBL, CMC1, CMC2, CMIP, CMTM3, CMTM6, CMTR1,
CMTR2, CNBD2, CNBP, CNDP2, CNEP1R1, CNGA1, CNGB1, CNIH3, CNIH4, CNKSR3, CNN1, CNN2P12, CNN3, CNNM3, CNOT1, CNOT11, CNOT12, CNOT2, CNOT4, CNOT6, CNOT7, CNOT8, CNOT9, CNP, CNPPD1,
CNPY3, CNPY4, CNRIP1, CNST, CNTD1, CNTF, CNTLN, CNTRL, COA1, COA5, COA6, COA6-AS1, COA8, COASY, COBLL1, COCH, COG1, COG2, COG3, COG4, COG5, COG7, COIL, COL12A1, COL13A1,
COL16A1, COL18A1, COL19A1, COL1A1, COL27A1, COL28A1, COL4A2, COL4A3, COL7A1, COL9A1, COL9A2, COLEC11, COMMD1, COMMD10, COMMD2, COMMD4, COMMD5, COMMD6, COMMD8, COMMD9, COMT, COMTD1, COP1, COPB2, COPB2-DT,
COPE, COPG1, COPG2, COPRS, COPS2, COPS4, COPS5, COPS6, COPS7A, COPS7B, COPS8, COPS8-DT, COPS9, COPZ1, COQ10A, COQ4, COQ5, COQ6, COQ7, COQ7-DT, COQ8B, COQ9, CORO1A, CORO1C, CORO2A,
CORO6, CORO7, CORO7-PAM16, COTL1, COX10, COX10-DT, COX11, COX14, COX15, COX16, COX19, COX4I1, COX5BP2, COX6A1, COX6B2, COX6C, COX7A2, COX7A2L, COX7B, COX7C, COX7CP3, CP, CPA4, CPAP, CPB2

Factor: NFIC (nuclear factor I C)
